Organism: Homo sapiens
Source: Harmonizome dataset GO Biological Process Annotations 2023
Set type: biological process
Association: gene-biological process associations from curated gene annotations
Measurement: association by literature curation

Genes (15):
- CFL1 (cofilin 1)
- CLASP1 (cytoplasmic linker associated protein 1)
- CLASP2 (cytoplasmic linker associated protein 2)
- DYNC1H1 (dynein cytoplasmic 1 heavy chain 1)
- ESPL1 (extra spindle pole bodies like 1, separase)
- KIF25 (kinesin family member 25)
- KPNB1 (karyopherin subunit beta 1)
- LLGL1 (LLGL scribble cell polarity complex component 1)
- LLGL2 (LLGL scribble cell polarity complex component 2)
- MAP4 (microtubule associated protein 4)
- NLRP5 (NLR family pyrin domain containing 5)
- NUSAP1 (nucleolar and spindle associated protein 1)
- OOEP (oocyte expressed protein)
- TLE6 (TLE family member 6, subcortical maternal complex member)
- ZBED3 (zinc finger BED-type containing 3)

Gene list: establishment of spindle localization
The directed movement of the spindle to a specific location in the cell. (Gene Ontology, GO_0051293)
Link: http://amigo.geneontology.org/amigo/term/GO_0051293
